Set: positive regulation of MAPK cascade (GO:0043410)
Species: Caenorhabditis elegans
Database: WormEnrichr library GO Biological Process AutoRIF Predicted zscore
Set type: genes predicted for the term from their co-expression with genes already linked to it

Genes (200):
aakb-1 ags-3 apb-1 apl-1 arrd-17 arx-3 arx-6 asd-2 B0286.1 B0507.2 bam-2 bed-2 C02B10.3 C15H9.9 C17H11.6 C18B2.4 C24A3.2 C25E10.12 C34B4.4 C44C10.9 C46H11.10 cal-5 ccch-1 cdgs-1 ceh-79
ceh-88 cey-1 cmd-1 cnb-1 crtc-1 csnk-1 daf-16 dbl-1 dgk-2 dhcr-7 dim-1 dlk-1 dmd-6 dmd-7 dnj-20 dnj-24 dsh-1 dyc-1 E01G6.2 eat-16 egl-30 egl-44 egl-9 ell-1 elt-3
epg-9 F07H5.4 F13C5.5 F14B8.6 F16F9.1 F26F12.3 F33G12.6 F43B10.1 F44A2.5 F47G9.4 F49E2.5 F53A10.2 F54B11.5 F54E4.3 F57A8.1 F57G12.1 fkh-9 flcn-1 fos-1 frm-7 ftt-2 gei-15 gid-2 goa-1 gsp-1
ham-2 his-71 hlh-11 hlh-30 hrpa-2 hsp-12.2 ifbp-1 iff-2 inx-5 ipp-5 irx-1 jph-1 kin-2 kin-29 klf-3 kola-1 lec-2 let-607 lgg-2 lst-2 M02E1.1 M163.1 mab-31 magu-2 math-41
mec-2 mig-22 miz-1 mlc-3 mmad-1 mvk-1 nac-3 ndrr-2 nex-4 nhr-1 nhr-14 nhr-19 nhr-32 nhr-35 nhx-4 nlf-1 obr-3 pes-4 pitp-1 pkc-1 plpp-1.1 pmk-3 pmpl-1 pph-1 ppk-2
pptr-1 pqn-18 pqn-53 pqn-62 pros-1 ptp-4A2 puf-9 R04E5.8 R06A10.4 rab-11.1 rab-5 ras-1 rcan-1 rei-2 rfip-1 rga-5 rgs-1 rho-1 rpl-11.2 rpl-18A rps-21 rps-27 rsbp-1 saeg-1 sem-4
slc-25A10 smp-1 snf-11 somi-1 spv-1 sup-1 sup-12 svh-5 T02E9.5 T03G6.3 T06F4.1 T10B10.4 T12A7.2 T13H5.1 T14B1.1 T14G11.1 T18D3.6 T19C3.4 T24B8.4 T28F4.1 tmem-184 tni-1 tsp-15 twk-18 unc-1
unc-108 unc-43 unc-94 unc-96 unc-97 vab-3 vab-9 vha-13 vha-19 vha-3 vha-8 W05F2.4 W06H8.6 W09D6.5 wrk-1 Y43E12A.2 Y44A6D.3 Y54F10AR.1 Y54G2A.11 Y69H2.1 Y82E9BR.14 ZC190.5 zfp-1 ZK355.2 ztf-27
